distal arthrogryposis type 1A
Drosophila melanogaster, Alliance of Genome Resources disease annotations

A distal arthrogryposis type 1 that has material basis in heterozygous mutation in the TPM2 gene on chromosome 9p13.3.

Identifier: DOID:0111597
Synonyms: DA1A
Parent terms: is a autosomal dominant disease; is a distal arthrogryposis type 1
Evidence codes: IEA electronic annotation

Associated genes (3):
- Tm1 (Tropomyosin 1): implicated via orthology, IEA based on TPM2 (Hsa)
- Tm2 (Tropomyosin 2): implicated via orthology, IEA based on TPM2 (Hsa)
- Mlc2 (Myosin light chain 2): implicated via orthology, IEA based on mylpfa (Dre)
